Gene list: ITGB8
Species: Homo sapiens
Database: Harmonizome dataset Pathway Commons Protein-Protein Interactions
Description: integrin, beta 8. This gene is a member of the integrin beta chain family and encodes a single-pass type I membrane protein with a VWFA domain and four cysteine-rich repeats. This protein noncovalently binds to an alpha subunit to form a heterodimeric integrin complex. In general, integrin complexes mediate cell-cell and cell-extracellular matrix interactions and this complex plays a role in human airway epithelial proliferation. Alternatively spliced variants which encode different protein isoforms have been described; however, not all variants have been fully characterized. [provided by RefSeq, Jul 2008] (NCBI Entrez Gene Database, 3696)
Link: http://www.ncbi.nlm.nih.gov/gene/3696
Set type: interacting protein
Association: protein-protein associations from low-throughput or high-throughput protein-protein interaction data
Measurement: association by data aggregation

Genes (6):
FYN, ITGAV, MMP14, TGFB1, UBC, VTN
